Organism: Caenorhabditis elegans
Source: Gene Ontology annotations
Aspect: molecular function
Evidence codes: IEA electronic annotation

Genes annotated directly (3):
- acdh-1 (Short/branched chain specific acyl-CoA dehydrogenase, mitochondrial): enables, IEA
- acdh-3 (Short/branched chain specific acyl-CoA dehydrogenase, mitochondrial): enables, IEA
- acdh-9 (Isobutyryl-CoA dehydrogenase, mitochondrial): enables, IEA

GO term: short-chain 2-methyl fatty acyl-CoA dehydrogenase activity
Catalysis of the reaction: Catalysis of the reaction: a short-chain 2-methyl fatty acyl-CoA + H+ + oxidized [electron-transfer flavoprotein] = a short-chain (2E)-2-methyl-2-enoyl-CoA + reduced [electron-transfer flavoprotein].
Identifier: GO:0003853
Parent terms: is a short-chain fatty acyl-CoA dehydrogenase activity
